Cell type: Cancer cell, Breast, Breast Cancer (circulating)
Species: Homo sapiens
Database: CellMarker 2.0
Cell Ontology: CL:0001064
Papers: Single-cell and spatially resolved analysis uncovers cell heterogeneity of breast cancer. Journal of hematology & oncology 2022 (PMID 35241110)
Tissue: Breast
Condition: Breast Cancer (circulating)

Marker genes (10):
- CDH1 (cadherin 1): experiment (PMID 35241110)
- CTNNA1 (catenin alpha 1): experiment (PMID 35241110)
- GNA13 (G protein subunit alpha 13): experiment (PMID 35241110)
- IRF9 (interferon regulatory factor 9): experiment (PMID 35241110)
- ISG15 (ISG15 ubiquitin like modifier): experiment (PMID 35241110)
- JAK1 (Janus kinase 1): experiment (PMID 35241110)
- OAS1 (2'-5'-oligoadenylate synthetase 1): experiment (PMID 35241110)
- RIC8A (RIC8 guanine nucleotide exchange factor A): experiment (PMID 35241110)
- STAT1 (signal transducer and activator of transcription 1): experiment (PMID 35241110)
- STAT2 (signal transducer and activator of transcription 2): experiment (PMID 35241110)
